Organism: Mus musculus
Source: CellMarker 2.0
Tissue: Testis
Condition: normal

Marker genes (1):
- Lcn2 (lipocalin 2): experiment (PMID 32059779)

Cell type: Endothelial cell, Testis
Cell Ontology: CL:0000115
Papers: Single-Cell Transcriptome Atlas of Murine Endothelial Cells. Cell 2020 (PMID 32059779)
